Organism: Candida parapsilosis CDC317
Source: Gene Ontology annotations
Aspect: biological process
Evidence codes: IMP mutant phenotype

Genes annotated directly (2):
- LIP1: acts upstream of or within, IMP
- LIP2: acts upstream of or within, IMP PMID:24626151

GO term: symbiont-mediated perturbation of host defense response
A process in which a symbiont interferes with the ability of the host to mount a defense in response to its presence. The host is defined as the larger of the organisms involved in a symbiotic interaction.
Identifier: GO:0052031
Synonyms: mitigation by symbiont of host defense response; modulation by symbiont of host defense response; perturbation by symbiont of host defense response
Parent terms: is a symbiont-mediated perturbation of host process
